Organism: Saccharomyces cerevisiae S288C
Source: Saccharomyces Genome Database phenotype annotations

Genes whose perturbation gives this phenotype (1):
- HOL1 (Hol1p): gain of function, classical genetics PMID:2405251

Phenotype: resistance to chemicals: decreased (guanidine)
Parent terms: is a resistance to chemicals: decreased
